Gingival fibromatosis 3
Homo sapiens, Enrichr library Rare Diseases AutoRIF ARCHS4 Predictions

Set type: genes associated with a disease
Resource: https://amp.pharm.mssm.edu/geneshot/

Genes (200):
ACTN1, DSE, SOCS3, TNFRSF1B, CSF1R, TMEM127, RGL1, SDF4, ATP13A3, VSIG4, CD68, NFKB2, PDCD1LG2, ZYX, LHFPL2, LITAF, TLN1, FOLR2, FURIN, TMBIM1, CCR1, TBC1D2B, C3AR1, FCGRT, MMP9,
SPSB1, ADGRA2, SLC15A3, PPP1R18, TIMP2, LASP1, LILRB4, LRP10, ABCD1, SIGLEC9, FNDC3B, RAPGEF1, LILRB5, AMPD3, TYROBP, MAN2B1, TNS3, N4BP1, SPI1, CHPF2, GRN, GNS, GNAI2, NIBAN2, FLVCR2,
GRINA, RAB35, EHD1, IER3, MRC2, STAB1, FTL, PICALM, TPM4, LRP1, SRC, RIPK1, TLR4, PLAUR, MOB3C, RHOQ, MMP14, ARHGAP31, NOTCH2, TMEM51, GAA, ARAP1, ARHGEF2, TLR8, WDR1,
NUCB1, LAMP1, EMILIN1, ITGAX, ANO6, MMP19, RAB5C, TNFRSF1A, RNF19B, OGFR, PLEKHM2, ACP5, SQOR, NINJ1, RNASE1, EHBP1L1, IL13RA1, H6PD, SOD2, LILRB3, LAMB2, IFI30, EFEMP2, RCN3, METRNL,
HEXB, DENND5A, CEBPB, TPP1, MAPKAPK2, SBNO2, OGFRL1, TICAM1, PILRA, DDR2, DAB2, TCIRG1, ARHGEF11, SNX9, SLC36A1, TNIP1, BCL3, SPHK1, CTSA, ICAM1, SNX18, CREG1, CTSL, RAB7B, C1QA,
MSC, DRAM1, PIK3R5, CCR5, HMOX1, SLC43A2, MYH9, ZDHHC5, TNFAIP2, LAMC1, EMILIN2, HCK, CTSB, TGOLN2, SIRPA, NPL, CD14, MGAT1, IL1RN, PLEKHO1, OLFML2B, ELL, OSCAR, IFNGR2, FOSL2,
TSPAN4, TOM1, STK40, CHMP4B, LILRB2, ISY1-RAB43, TRIM25, CD81, VASP, NCF2, TTYH3, NDST1, CTSZ, UNC93B1, PLEKHO2, MVP, CHST15, LACTB, PXDC1, CTSD, GPR84, CTSS, IGF2R, TPCN1, PSAP,
C5AR1, C1QC, ACSL1, PFKFB3, TYMP, ZNF710, RELB, ITGB5, TRIP10, PPARD, ZC3H12A, FAM20C, RXRA, CMKLR1, TFE3, MYO9B, TGFBR2, NAGLU, LTBP2, SIGLEC1, LGMN, PLXND1, ANXA11, TLR2, ENG
